UTP11 (Saccharomyces cerevisiae): relations recorded in curated interaction databases

UTP11 interacts with CCR4 (BioGRID) [PMID 29158339]; FAF1 (IntAct/BioGRID) [PMID 16762320]; FCF1 (IntAct) [PMID 29054886]; KRR1 (IntAct) [PMID 29054886]; NOC4 (BioGRID) [PMID 22431976, 29361028]; NOP14 (IntAct) [PMID 29054886]; NOP58 (BioGRID) [PMID 12068309, 21558325]; NOP9 (IntAct) [PMID 29054886]; PWP2 (IntAct/BioGRID) [PMID 11805826, 12150911, 16429126]; RPF2 (IntAct/BioGRID) [PMID 21926967, 23788678]; UTP18 (IntAct/BioGRID) [PMID 11805837]; UTP20 (IntAct) [PMID 29054886]; UTP4 (BioGRID) [PMID 22431976].